cytoskeleton-nuclear membrane anchor activity
Canis lupus familiaris, Gene Ontology annotations

The binding activity of a molecule that brings together a cytoskeletal protein or protein complex and a nuclear membrane lipid or membrane-associated protein, in order to maintain the localization of the cytoskeleton at a specific location of the nuclear membrane.

Identifier: GO:0140444
Synonyms: cytoskeletal protein-nuclear membrane adaptor activity; cytoskeletal protein-nuclear membrane anchor activity; cytoskeleton nuclear membrane anchor activity; nuclear membrane-cytoskeleton anchor activity
Parent terms: is a protein-membrane adaptor activity
Aspect: molecular function
Evidence codes: IBA biological aspect of ancestor; IEA electronic annotation

Genes annotated directly (6):
- AKAP6 (A-kinase anchoring protein 6): enables, IBA
- SUN1 (Sad1 and UNC84 domain containing 1): enables, IEA
- SUN2 (Sad1 and UNC84 domain containing 2): enables, IEA
- SYNE1 (spectrin repeat containing nuclear envelope protein 1): enables, IBA; IEA
- SYNE2 (spectrin repeat containing nuclear envelope protein 2): enables, IBA; IEA
- SYNE3 (spectrin repeat containing nuclear envelope family member 3): enables, IEA
